Organism: Drosophila melanogaster
Source: Alliance of Genome Resources disease annotations
Evidence codes: IEA electronic annotation

Associated genes (5):
- Ant2 (Adenine nucleotide translocase 2): marker via orthology, IEA based on Slc25a4 (Rno)
- Nos (Nitric oxide synthase): marker via orthology, IEA based on Nos1 (Rno)
- sesB (stress-sensitive B): marker via orthology, IEA based on Slc25a4 (Rno)
- Smox (Smad on X): marker via orthology, IEA based on Smad3 (Rno)
- usp (ultraspiracle): marker via orthology, IEA based on Rxra (Rno)

Disease: alcoholic cardiomyopathy
Disease of CARDIAC MUSCLE resulting from chronic excessive alcohol consumption. Myocardial damage can be caused by: (1) a toxic effect of alcohol; (2) malnutrition in alcoholics such as THIAMINE DEFICIENCY; or (3) toxic effect of additives in alcoholic beverages such as COBALT. This disease is usually manifested by DYSPNEA and palpitations with CARDIOMEGALY and congestive heart failure (HEART FAILURE).
Identifier: DOID:12935
Synonyms: alcohol-induced heart muscle disease; dilated cardiomyopathy secondary to alcohol
Parent terms: is a extrinsic cardiomyopathy; is a Alcohol-Related Disorders
